Disease: Pelizaeus-Merzbacher disease
Species: Rattus norvegicus
Database: Rat Genome Database disease ontology annotations
Description: A hypomyelinating leukodystrophy characterized by impaired myelin formation, nystagmus, spastic quadriplegia, ataxia, and developmental delay that has material basis in mutation in the PLP1 gene on chromosome Xq22.
Identifier: DOID:3210
Synonyms: Cockayne Pelizaeus Merzbacher Disease; diffuse familial brain sclerosis; HLD1; hypomyelinating leukodystrophy 1; PMD; sudanophilic leukodystrophy
Parent terms: is a hypomyelinating leukodystrophy; is a X-linked recessive disease
Evidence codes: ISO sequence orthology; ISS sequence or structural similarity

Genes annotated directly (3):
- Plp1 (proteolipid protein 1): ISO from OMIM; ISO PMID:10425042; ISO PMID:14572140; 3 more
- Rag1 (recombination activating 1): ISO from ClinVar PMID:25741868
- Gjc2 (gap junction protein, gamma 2): ISO from ClinVar PMID:15192806
